# hereditary hypophosphatemic rickets with hypercalciuria

Organism: Xenopus laevis
Source: Alliance of Genome Resources disease annotations
Evidence codes: IEA electronic annotation

A rickets that has material basis in increased serum 1,25-dihydroxyvitamin D levels and increased intestinal calcium absorption and is characterized by the presence of hypophosphatemia secondary to renal phosphate wasting, radiographic and/or histologic evidence of rickets, limb deformities, muscle weakness, and bone pain.

Associated genes (2):
- slc34a3.L (solute carrier family 34 (type II sodium/phosphate cotransporter), member 3 L homeolog): implicated via orthology, IEA based on SLC34A3 (Hsa)
- slc34a3.S (solute carrier family 34 (type II sodium/phosphate cotransporter), member 3 S homeolog): implicated via orthology, IEA based on SLC34A3 (Hsa)

Identifier: DOID:0050947
Synonyms: AUTOSOMAL RECESSIVE HYPOPHOSPHATEMIC BONE DISEASE; HHRH; hypercalciuric rickets; hypophosphatemic rickets with hypercalciuria; SLC34A3-RELATED CONDITION; SLC34A3-RELATED DISORDERS
Parent terms: is a digenic disease; is a Hypercalciuria; is a Familial Hypophosphatemic Rickets
